# catalytic complex

Organism: Bos taurus
Source: Gene Ontology annotations
Aspect: cellular component
Further genes annotated only to more specific terms: 1509
Evidence codes: IEA electronic annotation; ISS sequence or structural similarity

A protein complex which is capable of catalytic activity.

Genes annotated directly (2):
- EXT1 (exostosin glycosyltransferase 1): is active in, ISS; IEA
- EXT2 (exostosin glycosyltransferase 2): is active in, IEA; ISS

Genes annotated directly: part of, IEA (25):
- TRNT1 (tRNA nucleotidyl transferase 1)
- ATP6V0C (ATPase H+ transporting V0 subunit c)
- PCCA (propionyl-CoA carboxylase subunit alpha)
- TRMT10C (tRNA methyltransferase 10C, mitochondrial RNase P subunit)
- QPRT (quinolinate phosphoribosyltransferase)
- GYG1 (glycogenin 1)
- ARID5B (AT-rich interaction domain 5B)
- NEU2 (neuraminidase 2)
- P3H4 (prolyl 3-hydroxylase family member 4 (inactive))
- FKRP (fukutin related protein)
- ATP6V0B (ATPase H+ transporting V0 subunit b)
- SUCLA2 (succinate-CoA ligase ADP-forming subunit beta)
- EEF1E1 (eukaryotic translation elongation factor 1 epsilon 1)
- PAFAH1B2 (platelet activating factor acetylhydrolase 1b catalytic subunit 2)
- FKTN (fukutin)
- SRCAP (Snf2 related CREBBP activator protein)
- RNF168 (ring finger protein 168)
- PPCS (phosphopantothenoylcysteine synthetase)
- TSLIG1 (tRNA splicing ligase complex subunit 1)
- CALM2 (calmodulin 2)
- DNMT3A (DNA methyltransferase 3 alpha)
- GYS1 (glycogen synthase 1)
- DNMT3L (DNA methyltransferase 3 like)
- HSD17B10 (hydroxysteroid 17-beta dehydrogenase 10)
- PAFAH1B3 (platelet activating factor acetylhydrolase 1b catalytic subunit 3)

Identifier: GO:1902494
Synonyms: enzyme complex
Parent terms: is a protein-containing complex
Child terms with annotated genes: phosphopyruvate hydratase complex (4); histone deacetylase complex (55); classical-complement-pathway C3/C5 convertase complex (2); telomerase holoenzyme complex (12); proteasome core complex (20); calcium- and calmodulin-dependent protein kinase complex (2); guanylate cyclase complex, soluble (3); 1-alkyl-2-acetylglycerophosphocholine esterase complex (3); phenylalanine-tRNA ligase complex (1); DNA topoisomerase type II (double strand cut, ATP-hydrolyzing) complex (1); endopeptidase Clp complex (2); aminoacyl-tRNA synthetase multienzyme complex (9); glutamate-cysteine ligase complex (2); dynein complex (42); beta-catenin destruction complex (8); glutamyl-tRNA(Gln) amidotransferase complex (3); Elg1 RFC-like complex (3); box H/ACA snoRNP complex (2); SUMO activating enzyme complex (2); ribonuclease H2 complex (3); DNA helicase complex (3); elongator holoenzyme complex (6); tricarboxylic acid cycle heteromeric enzyme complex (11); proton-transporting ATP synthase complex (28); mRNA editing complex (1); cytochrome complex (51); gamma-secretase complex (6); catalytic step 1 spliceosome (42); catalytic step 2 spliceosome (86); phosphopantothenoylcysteine decarboxylase complex (1); tRNA-splicing ligase complex (7); ripoptosome (3); ubiquinone biosynthesis complex (4); nonsense-mediated decay complex (1); glucosidase complex (2); phosphatase complex (49); ATPase complex (108); methylcrotonoyl-CoA carboxylase complex (1); endonuclease complex (43); exoribonuclease complex (21); GTPase complex (43); peptidase complex (100); beta-N-acetylhexosaminidase complex (1); oxidoreductase complex (169); transferase complex (770); DNA repair complex (21)
